fruit ripening
Arabidopsis thaliana, Gene Ontology annotations

An developmental maturation process that has as participant a fruit. Ripening causes changes in one or more characteristics of a fruit (color, aroma, flavor, texture, hardness, cell wall structure) and may make it more attractive to animals and aid in seed dispersal.

Identifier: GO:0009835
Parent terms: is a anatomical structure maturation; part of fruit development
Aspect: biological process
Evidence codes: IMP mutant phenotype

Genes annotated directly (1):
- NAP (NAC-like, activated by AP3/PI): involved in, IMP PMID:23066145
